Organism: Homo sapiens
Source: miEAA, NPInter mature

microRNAs (13):
- hsa-miR-106a-3p
- hsa-miR-106b-3p
- hsa-miR-130a-3p
- hsa-miR-20b-3p
- hsa-miR-23a-3p
- hsa-miR-23b-3p
- hsa-miR-23c
- hsa-miR-301a-3p
- hsa-miR-324-3p
- hsa-miR-342-3p
- hsa-miR-519d-3p
- hsa-miR-526b-3p
- hsa-miR-93-3p

microRNA set: NONHSAG008010
